microRNA set: RP11-817O13.6
Species: Homo sapiens
Database: miEAA, NPInter mature

microRNAs (1):
hsa-miR-106a-3p
